microRNA: gga-miR-1603
Species: Gallus gallus
Database: miRDB v6.0
Method: targets predicted by MirTarget, scored from 50 to 100; a score above 80 is most likely real

Predicted targets, score 80 to 90 (17):
- CDK8 (cyclin dependent kinase 8)
- FBN2 (fibrillin 2)
- CRISPLD1 (cysteine rich secretory protein LCCL domain containing 1)
- SRSF1 (serine and arginine rich splicing factor 1)
- LSM12 (LSM12 homolog)
- ZC3H6 (zinc finger CCCH-type containing 6)
- PFKFB3 (6-phosphofructo-2-kinase/fructose-2,6-biphosphatase 3)
- FKTN (fukutin)
- LOC417013 (putative acyl-CoA dehydrogenase AidB-like)
- TBCA (tubulin folding cofactor A)
- KLF13 (Kruppel like factor 13)
- COX6A1 (cytochrome c oxidase subunit 6A1)
- HS1BP3 (HCLS1 binding protein 3)
- LYPD6 (LY6/PLAUR domain containing 6)
- PROX1 (prospero homeobox 1)
- XKR4 (XK related 4)
- RGS7BP (regulator of G-protein signaling 7 binding protein)

Predicted targets, score 90 to 100 (3):
MRPS18A, THYN1, USP34

Transcript models since retired from RefSeq, score 80 or more (24):
- XM_004945538
- XM_015275613
- XM_015275614
- XM_015280152
- XM_015280154
- XM_015280157
- XM_015280165
- XM_015280166
- XM_015280167
- XM_015280168
- XM_015280169
- XM_015280175
- XM_015280177
- XM_015280178
- XM_015280179
- XM_015280180
- XM_015280182
- XM_015281412
- XM_015283621
- XM_015286681
- XM_015289870
- XM_015289871
- XM_015295865
- XM_415120
